Relations of Homo sapiens DUSP16 in curated interaction databases, through Pathway Commons

DUSP16 interacts with ACTA2 (BioGRID) [PMID 33961781]; AIP (BioGRID) [PMID 27432908]; AKAP11 (BioGRID) [PMID 33961781]; AKAP8L (IntAct/BioGRID) [PMID 28330616]; ALMS1 (BioGRID) [PMID 33961781]; AMER1 (BioGRID) [PMID 33961781]; ANAPC1 (BioGRID) [PMID 33961781]; ANAPC5 (BioGRID) [PMID 33961781]; ANKHD1 (BioGRID) [PMID 33961781]; APAF1 (BioGRID) [PMID 33961781]; ARF5 (BioGRID) [PMID 27432908]; ARFGAP2 (BioGRID) [PMID 33961781]; ARFGAP3 (BioGRID) [PMID 33961781]; ARHGEF1 (BioGRID) [PMID 33961781]; ASCC2 (BioGRID) [PMID 33961781]; ATG2B (BioGRID) [PMID 33961781]; BAG5 (IntAct/BioGRID) [PMID 28330616]; BORA (BioGRID) [PMID 33961781]; BRCA2 (BioGRID) [PMID 33961781]; BTBD10 (BioGRID) [PMID 33961781]; BUB1 (BioGRID) [PMID 33961781]; C19orf44 (BioGRID) [PMID 33961781]; C5orf34 (BioGRID) [PMID 33961781]; CAD (IntAct/BioGRID) [PMID 28330616]; CAMKK2 (BioGRID) [PMID 33961781].
DUSP16 interacts with CCDC138 (BioGRID) [PMID 33961781]; CCDC14 (BioGRID) [PMID 33961781]; CCDC88A (BioGRID) [PMID 33961781]; CDK5RAP2 (BioGRID) [PMID 33961781]; CENPJ (BioGRID) [PMID 33961781]; CEP164 (BioGRID) [PMID 33961781]; CEP192 (BioGRID) [PMID 33961781]; CEP295 (BioGRID) [PMID 33961781]; CEP350 (BioGRID) [PMID 33961781]; CEP43 (BioGRID) [PMID 33961781]; CEP85 (BioGRID) [PMID 33961781]; CNOT11 (BioGRID) [PMID 33961781]; COG2 (BioGRID) [PMID 33961781]; COG6 (BioGRID) [PMID 33961781]; COG7 (BioGRID) [PMID 33961781]; CSE1L (BioGRID) [PMID 28675297]; CSTF2T (BioGRID) [PMID 33961781]; DENND4C (BioGRID) [PMID 33961781]; DHX35 (BioGRID) [PMID 33961781]; DISC1 (BioGRID) [PMID 33961781]; DNA2 (BioGRID) [PMID 33961781]; DNAJA2 (IntAct/BioGRID) [PMID 28330616]; DNAJB1 (BioGRID) [PMID 27432908]; DNAJB5 (BioGRID) [PMID 33961781]; DNAJB6 (IntAct/BioGRID) [PMID 28330616].
DUSP16 interacts with DSN1 (BioGRID) [PMID 33961781]; DUSP8 (BioGRID) [PMID 27432908]; DYNC1H1 (IntAct/BioGRID) [PMID 28330616]; DYNC2H1 (BioGRID) [PMID 33961781]; ECD (BioGRID) [PMID 33961781]; EIF2AK4 (BioGRID) [PMID 33961781]; EIF3A (IntAct/BioGRID) [PMID 28330616]; EIF4E2 (BioGRID) [PMID 33961781]; EIF4ENIF1 (BioGRID) [PMID 33961781]; EIPR1 (BioGRID) [PMID 33961781]; ERBB4 (IntAct/BioGRID) [PMID 28065597]; ERCC6L (BioGRID) [PMID 33961781]; ESPL1 (BioGRID) [PMID 33961781]; ESS2 (BioGRID) [PMID 33961781]; EXPH5 (BioGRID) [PMID 33961781]; FAM83D (BioGRID) [PMID 33961781]; FAM83H (BioGRID) [PMID 33961781]; FBXL18 (BioGRID) [PMID 33961781]; FIGNL1 (BioGRID) [PMID 33961781]; GABARAP (IntAct/BioGRID) [PMID 30021884]; GARRE1 (BioGRID) [PMID 33961781]; GIGYF2 (BioGRID) [PMID 33961781]; GLE1 (BioGRID) [PMID 33961781]; GLUD1 (IntAct/BioGRID) [PMID 28330616]; HAUS1 (BioGRID) [PMID 33961781].
DUSP16 interacts with HAUS2 (BioGRID) [PMID 33961781]; HAUS3 (BioGRID) [PMID 33961781]; HAUS4 (BioGRID) [PMID 33961781]; HAUS5 (BioGRID) [PMID 33961781]; HAUS6 (BioGRID) [PMID 33961781]; HAUS7 (BioGRID) [PMID 33961781]; HAUS8 (BioGRID) [PMID 33961781]; HAX1 (IntAct/BioGRID) [PMID 28330616]; HELZ (BioGRID) [PMID 33961781]; HIGD1A (BioGRID) [PMID 27432908]; HOOK1 (BioGRID) [PMID 33961781]; HOOK3 (BioGRID) [PMID 33961781]; HPS3 (BioGRID) [PMID 33961781]; HPS5 (BioGRID) [PMID 33961781]; HSPB1 (BioGRID) [PMID 27432908, 33961781]; HTT (BioGRID) [PMID 33961781]; IFFO1 (BioGRID) [PMID 33961781]; IFT140 (BioGRID) [PMID 33961781]; IFT172 (BioGRID) [PMID 33961781]; IFT46 (BioGRID) [PMID 33961781]; IFT81 (BioGRID) [PMID 33961781]; IQCB1 (BioGRID) [PMID 33961781]; IRS4 (IntAct/BioGRID) [PMID 28330616]; ITPRID2 (BioGRID) [PMID 33961781]; JMJD4 (BioGRID) [PMID 33961781].
DUSP16 interacts with KCTD20 (BioGRID) [PMID 27432908, 33961781]; KDM5C (BioGRID) [PMID 33961781]; KIAA0232 (BioGRID) [PMID 33961781]; KIAA1671 (BioGRID) [PMID 33961781]; KIF11 (BioGRID) [PMID 33961781]; KIF1A (BioGRID) [PMID 33961781]; KNL1 (BioGRID) [PMID 33961781]; LAS1L (IntAct/BioGRID) [PMID 28330616]; LUZP1 (BioGRID) [PMID 33961781]; MAGED4 (BioGRID) [PMID 33961781]; MAGED4B (BioGRID) [PMID 33961781]; MAP1B (IntAct/BioGRID) [PMID 28330616]; MAPK1 (BioGRID/HPRD) [PMID 11489891]; MAPK10 (BioGRID/HPRD) [PMID 11359773]; MAPK11 (HPRD) [PMID 11359773]; MAPK14 (IntAct/BioGRID/HPRD) [PMID 11359773, 11489891, 20936779, 26186194, 27432908, 27880917 and 3 more]; MAPK8 (IntAct/BioGRID/HPRD) [PMID 11489891, 27432908, 28675297, 32296183, 33961781]; MAPK8IP1 (BioGRID/HPRD) [PMID 12524447]; MAPK8IP2 (BioGRID/HPRD) [PMID 12524447, 33961781]; MAPK9 (IntAct/BioGRID/HPRD) [PMID 11359773, 27432908, 27880917, 28675297, 32296183, 32707033 and 1 more]; MEIOC (BioGRID) [PMID 33961781]; MFF (BioGRID) [PMID 33961781]; MLF1 (BioGRID) [PMID 27432908, 33961781]; MTMR1 (BioGRID) [PMID 33961781]; N4BP2 (BioGRID) [PMID 33961781].
DUSP16 interacts with NAV1 (BioGRID) [PMID 33961781]; NBR1 (BioGRID) [PMID 33961781]; NCAPH (BioGRID) [PMID 33961781]; NCKAP5L (BioGRID) [PMID 33961781]; NEDD1 (BioGRID) [PMID 33961781]; NPRL3 (BioGRID) [PMID 33961781]; NTPCR (IntAct/BioGRID) [PMID 28330616]; NUF2 (BioGRID) [PMID 33961781]; NXF2 (BioGRID) [PMID 27432908]; NXF2B (BioGRID) [PMID 27432908]; NYNRIN (BioGRID) [PMID 33961781]; OFD1 (BioGRID) [PMID 33961781]; OSBPL11 (BioGRID) [PMID 33961781]; PCM1 (BioGRID) [PMID 33961781]; PCNT (BioGRID) [PMID 33961781]; PDZRN3 (BioGRID) [PMID 33961781]; PER1 (BioGRID) [PMID 33961781]; PEX1 (BioGRID) [PMID 33961781]; PEX5 (BioGRID) [PMID 33961781]; PFKL (IntAct/BioGRID) [PMID 28330616]; PHLDB3 (BioGRID) [PMID 33961781]; PIK3C2A (BioGRID) [PMID 33961781]; PJA1 (BioGRID) [PMID 33961781]; PLCH1 (BioGRID) [PMID 33961781]; PMF1 (BioGRID) [PMID 33961781].
DUSP16 interacts with PMS1 (BioGRID) [PMID 33961781]; POLA2 (BioGRID) [PMID 33961781]; POLE (BioGRID) [PMID 33961781]; PPIP5K1 (BioGRID) [PMID 33961781]; PPIP5K2 (BioGRID) [PMID 33961781]; PRKACB (BioGRID) [PMID 33961781]; PRKAR1B (BioGRID) [PMID 33961781]; PRKAR2B (BioGRID) [PMID 33961781]; PRPF8 (IntAct/BioGRID) [PMID 28330616]; PSMC2 (IntAct/BioGRID) [PMID 28330616]; PTGES3 (BioGRID) [PMID 27432908]; PTPN23 (BioGRID) [PMID 33961781]; RAB3GAP1 (BioGRID) [PMID 33961781]; RAPGEF6 (BioGRID) [PMID 33961781]; RCN2 (IntAct/BioGRID) [PMID 28330616]; RET (BioGRID) [PMID 33961781]; RGPD5 (BioGRID) [PMID 33961781]; RGPD6 (BioGRID) [PMID 33961781]; RICTOR (BioGRID) [PMID 33961781]; RIPK1 (BioGRID) [PMID 33961781]; RNASEH2A (BioGRID) [PMID 33961781]; RNF123 (BioGRID) [PMID 29676528]; RNF31 (BioGRID) [PMID 33961781]; RNF34 (BioGRID) [PMID 33961781]; ROCK2 (BioGRID) [PMID 33961781].
DUSP16 interacts with RUNDC1 (BioGRID) [PMID 33961781]; SEC16A (IntAct/BioGRID) [PMID 28330616, 33961781]; SEPTIN10 (BioGRID) [PMID 33961781]; SHROOM1 (BioGRID) [PMID 33961781]; SIK2 (BioGRID) [PMID 33961781]; SIK3 (BioGRID) [PMID 33961781]; SIPA1L2 (BioGRID) [PMID 33961781]; SKA2 (BioGRID) [PMID 33961781]; SMCR8 (BioGRID) [PMID 33961781]; SMG5 (BioGRID) [PMID 33961781]; SMG7 (BioGRID) [PMID 33961781]; SMG8 (BioGRID) [PMID 33961781]; SNRNP200 (IntAct/BioGRID) [PMID 28330616]; SPAG5 (BioGRID) [PMID 33961781]; SPG11 (BioGRID) [PMID 33961781]; SRGAP2 (BioGRID) [PMID 33961781]; STIL (BioGRID) [PMID 33961781]; STK38 (BioGRID) [PMID 33961781]; STXBP4 (BioGRID) [PMID 33961781]; SZT2 (BioGRID) [PMID 33961781]; TASOR2 (BioGRID) [PMID 33961781]; TBCD (BioGRID) [PMID 33961781]; TEDC1 (BioGRID) [PMID 33961781]; TNIP1 (BioGRID) [PMID 33961781]; TNIP2 (BioGRID) [PMID 27609421].
DUSP16 interacts with TOP3B (BioGRID) [PMID 35748872]; TRIM32 (BioGRID) [PMID 33961781]; TRIM37 (BioGRID) [PMID 33961781]; TRIM4 (BioGRID) [PMID 33961781]; TRIM54 (IntAct/BioGRID) [PMID 31391242]; TRIM65 (BioGRID) [PMID 33961781]; TRIP11 (BioGRID) [PMID 33961781]; TRO (BioGRID) [PMID 33961781]; TSC2 (BioGRID) [PMID 33961781]; TTC3 (BioGRID) [PMID 33961781]; TUBA1C (IntAct/BioGRID) [PMID 28330616]; TUBAL3 (IntAct/BioGRID) [PMID 28330616]; TUBB2B (IntAct/BioGRID) [PMID 28330616]; TUBB6 (IntAct/BioGRID) [PMID 28330616]; TUBGCP5 (BioGRID) [PMID 33961781]; TUBGCP6 (BioGRID) [PMID 33961781]; TUT4 (BioGRID) [PMID 33961781]; UBE4B (BioGRID) [PMID 33961781]; USP20 (BioGRID) [PMID 33961781]; VBP1 (BioGRID) [PMID 27432908]; VIRMA (BioGRID) [PMID 29507755]; VPS13C (BioGRID) [PMID 33961781]; VPS16 (BioGRID) [PMID 33961781]; VPS18 (BioGRID) [PMID 33961781]; VPS51 (BioGRID) [PMID 33961781].
DUSP16 interacts with WASHC2A (BioGRID) [PMID 33961781]; WDR35 (BioGRID) [PMID 33961781]; WDR62 (BioGRID) [PMID 33961781]; WFS1 (IntAct) [PMID 32814053]; XPOT (BioGRID) [PMID 28675297]; YWHAB (IntAct/BioGRID) [PMID 27432908, 28330616, 28675297]; YWHAE (BioGRID) [PMID 28675297, 35271311]; YWHAG (IntAct/BioGRID) [PMID 28330616, 28675297]; YWHAH (BioGRID) [PMID 28675297]; YWHAQ (BioGRID) [PMID 28675297]; YWHAZ (BioGRID) [PMID 28675297]; ZNHIT2 (BioGRID) [PMID 33961781]; ZSWIM8 (BioGRID) [PMID 33961781]; ZWINT (BioGRID) [PMID 33961781].